# Anal and rectal conditions

Organism: Homo sapiens
Source: Enrichr library PheWeb 2019
Set type: genes mapped to variants associated with a trait
Resource: http://pheweb.sph.umich.edu/

Genes (30):
AC023590.1 ADGRL2 BFSP1 CAPZB CDYL DGKB DPP6 ELL2 EPHB1 GRID2 IFTAP IL22RA1 MANEA MICOS10 MICOS10-NBL1 MMP16 NBL1 NUF2 SAMD12 SDHAF3 SEPTIN1 SERPINB1 SMAD6 SORCS2 SPTLC3
TCF15 TLR2 UXS1 WNK2 ZNF48
